Organism: Homo sapiens
Source: Harmonizome
curated annotations of genes with biological processes

## establishment of planar polarity of embryonic epithelium
Coordinated organization of groups of cells in the plane of an embryonic epithelium, such that they all orient to similar coordinates. (Gene Ontology, GO_0042249)
Genes: CELSR1, CTHRC1, FOXF2, VANGL2

## signal transduction involved in mitotic g2 dna damage checkpoint
A signal transduction process that contributes to a mitotic G2/M transition DNA damage checkpoint. (Gene Ontology, GO_0072434)
Genes: ATM

## transitional stage b cell differentiation
The process in which immature B cells from the bone marrow become mature B cells in the spleen. Transitional stage B cells are subdivided into transitional one (T1) and transitional two (T2) stages and are short-lived and functionally incompetent. (Gene Ontology, GO_0002332)
Genes: ABL1

## innate immune response activating cell surface receptor signaling pathway
Any series of molecular signals leading to activation of the innate immune response generated as a consequence of binding to a cell surface receptor. (Gene Ontology, GO_0002220)
Genes: FCN1, FFAR2, TLR2

## positive regulation of ureteric bud formation
Any process that increases the rate or extent of the developmental process pertaining to the initial formation of the ureteric bud from the Wolffian duct. (Gene Ontology, GO_0072107)
Genes: GATA3, GDNF, SIX1, SIX4

## negative regulation of serine-type endopeptidase activity
Any process that stops, prevents or reduces the frequency, rate or extent of serine-type endopeptidase activity. (Gene Ontology, GO_1900004)
Genes: CR1, SERPINA1, SPINK1

## regulation of interleukin-1 alpha production
Any process that modulates the frequency, rate, or extent of interleukin-1 alpha production. (Gene Ontology, GO_0032650)
Genes: CASP1, CCL20, ISL1, P2RX7, PANX1

## modulation by host of viral molecular function
A process in which a host organism modulates the frequency, rate or extent of any molecular function being mediated by a virus with which it is infected. (Gene Ontology, GO_0044868)
Genes: APCS, PTX3

## negative regulation of smooth muscle cell-matrix adhesion
Any process that stops, prevents, or reduces the frequency, rate or extent of smooth muscle cell-matrix adhesion. (Gene Ontology, GO_2000098)
Genes: APOD, SERPINE1

## signal transduction involved in g2 dna damage checkpoint
A signal transduction process that contributes to a G2/M transition DNA damage checkpoint. (Gene Ontology, GO_0072425)
Genes: ATM

## regulation of macrophage colony-stimulating factor production
Any process that modulates the frequency, rate or extent of macrophage colony-stimulating factor production. (Gene Ontology, GO_1901256)
Genes: CD34, FOXP1, ISL1

## positive regulation of dendritic cell apoptotic process
Any process that activates or increases the frequency, rate or extent of dendritic cell apoptotic process. (Gene Ontology, GO_2000670)
Genes: JAK3, LYN, RAPGEF2

## positive regulation of cytoplasmic mrna processing body assembly
Any process that increases the rate, frequency, or extent of the aggregation, arrangement and bonding together of proteins and RNA molecules to form a cytoplasmic mRNA processing body. (Gene Ontology, GO_0010606)
Genes: CNOT1, CNOT2, CNOT6, CNOT6L, PAN3

## cellular response to granulocyte macrophage colony-stimulating factor stimulus
Any process that results in a change in state or activity of a cell (in terms of movement, secretion, enzyme production, gene expression, etc.) as a result of a granulocyte macrophage colony-stimulating factor stimulus. (Gene Ontology, GO_0097011)
Genes: AKT1, MAPK1, NPR2, PDE1B, STAT5A

## negative regulation of calcium-independent cell-cell adhesion
Any process that stops, prevents, or reduces the frequency, rate or extent of calcium-independent cell-cell adhesion. (Gene Ontology, GO_0051042)
Genes: BMP2

## negative regulation of mammary gland epithelial cell proliferation
Any process that stops, prevents or reduces the rate or extent of mammary gland epithelial cell proliferation. (Gene Ontology, GO_0033600)
Genes: BRCA2, ETV4, GATA3, PHB2, ROBO1

## regulation of myd88-dependent toll-like receptor signaling pathway
Any process that modulates the frequency, rate, or extent of MyD88-dependent toll-like receptor signaling pathway. (Gene Ontology, GO_0034124)
Genes: IRF1, IRF7, MOG

## bmp signaling pathway involved in heart induction
A series of molecular signals initiated by the binding of a member of the BMP (bone morphogenetic protein) family to a receptor on the surface of a target cell, which contributes to heart induction. (Gene Ontology, GO_0003130)
Genes: BMP2, BMP4

## negative regulation of cellular response to vascular endothelial growth factor stimulus
Any process that stops, prevents or reduces the frequency, rate or extent of cellular response to vascular endothelial growth factor stimulus. (Gene Ontology, GO_1902548)
Genes: ADAMTS12, ADGRA2, DAB2IP, HRG, XDH

## negative regulation of respiratory burst involved in inflammatory response
Any process that decreases the rate, frequency or extent of a phase of elevated metabolic activity, during which oxygen consumption increases made as a defense response ; this leads to the production, by an NADH dependent system, of hydrogen peroxide (H2O2), superoxide anions and hydroxyl radicals. (Gene Ontology, GO_0060266)
Genes: DUSP10, INS, RPS19

## positive regulation of auditory receptor cell differentiation
Any process that activates or increases the frequency, rate or extent of auditory hair cell differentiation. (Gene Ontology, GO_0045609)
Genes: ATOH1

## regulation of cyclic nucleotide-gated ion channel activity
Any process that modulates the frequency, rate or extent of cyclic nucleotide-gated ion channel activity. (Gene Ontology, GO_1902159)
Genes: KCNE2

## negative regulation of pancreatic stellate cell proliferation
Any process that stops, prevents, or reduces the frequency, rate or extent of pancreatic stellate cell proliferation. (Gene Ontology, GO_2000230)
Genes: PPARG

## epithelial-mesenchymal signaling involved in prostate gland development
Any process that results in the transfer of information from an epithelial cell to a mesenchymal cell where it is interpreted and contributes to the progression of the prostate gland over time. (Gene Ontology, GO_0060738)
Genes: FOXA1, SHH

## regulation of endocardial cushion to mesenchymal transition involved in heart valve formation
Any process that modulates the frequency, rate or extent of endocardial cushion to mesenchymal transition involved in heart valve formation. (Gene Ontology, GO_2000800)
Genes: TWIST1

## positive regulation of hydrogen peroxide-mediated programmed cell death
Any process that activates or increases the frequency, rate or extent of hydrogen peroxide-mediated programmed cell death. (Gene Ontology, GO_1901300)
Genes: HDAC6

## corpus callosum morphogenesis
The process in which the anatomical structures of the corpus callosum are generated and organized. The corpus callosum is a thick bundle of nerve fibers comprising a commissural plate connecting the two cerebral hemispheres. It consists of contralateral axon projections that provides communications between the right and left cerebral hemispheres. (Gene Ontology, GO_0021540)
Genes: BHLHE22, PAFAH1B1, PRDM8, SZT2, TSKU

## extension of a leading process involved in cell motility in cerebral cortex radial glia guided migration
The rearrangements of the microtubule cytoskeleton that result in the extension of a leading process, where this process is involved in the movement of cells along radial glial cells. (Gene Ontology, GO_0021816)
Genes: SRGAP2, SRGAP2C

## membrane fusion involved in viral entry into host cell
Merging of the virion membrane and a host membrane (host plasma membrane or host organelle membrane) that is involved in the uptake of a virus into a host cell. (Gene Ontology, GO_0039663)
Genes: GAS6, HYAL2, NECTIN2

## mrna splicing, via endonucleolytic cleavage and ligation
Splicing of mRNA substrates via recognition of the folded RNA structure that brings the 5' and 3' splice sites into proximity and cleavage of the RNA at both the 3' and 5' splice sites by an endonucleolytic mechanism, followed by ligation of the exons. (Gene Ontology, GO_0070054)
Genes: ERN1


Collection: GO Biological Process Annotations
